ADCK5 (aarF domain containing kinase 5)
Homo sapiens, KEA3, prePPI library

Content: binding partners predicted by PrePPI

Interacting proteins (47):
ADCK1, ADCK2, APOA5, AXIN1, CABLES2, CCNA2, CCND1, CCND3, CCNF, CCNP, CDK2, CDK5R1, CIT, CNPPD1, COQ8A, COQ8B, CSNK2A1, DDX31, EGFR, FUS, GRB2, GSK3A, GSK3B, GUCY2D, HSPA6,
KDM4B, MAK, MAPK8IP1, MAPK8IP3, NDUFA9, NOTCH2NLA, NRBP2, PARP10, PHKG2, PLEKHA7, RHOD, RPL27A, SCYL1, SFN, SRC, SRCIN1, TNS2, TRIM28, YWHAB, YWHAE, YWHAQ, YWHAZ
